Set: GOBP_ENDOMEMBRANE_SYSTEM_ORGANIZATION
Species: Mus musculus
Database: MSigDB 2026.2.Mm, GO biological process
Description: endomembrane system organization
Exact source: GO:0010256

Members (602):
Eqtn Prx Hid1 Casp7 Camsap2 Sec61a1 Col5a1 Plscr3 Vps4a Tmed10 Rab29 Tmco1 Tmem147 Serinc2 Snx19 Ahnak Ptprc Ptk2b Rnf26rt Nsfl1c Kcne1 Spink2 Gzmc Tor1b Bag6
Xkr4 Hps6 Rab30 Pafah1b1 Ndel1 Tmcc1 Washc5 Cplx2 Serinc5 S100a10 Slc9a8 Syt8 Sptb Pik3c3 Psap Baiap2 Mfsd6l Emc7 Ccdc28a Retreg2 Cacna1b Dmpk Rab18 Hace1 Rab1a
Use1 Syngr1 Trip10 Myrf Nectin2 Aktip Doc2g Prkd1 Banf1 Iqgap1 Pdcd10 Rnasek Tor1a Golph3 Vps37c Ndrg1 Caml Synj1 Ano9 Hook2 Hook1 Steep1 Rab11a Atp2a2 Chmp2a
Shtn1 Dcaf17 Hdac3 Huwe1 Plk3 Stx6 Snx9 Snapin Abcd2 Uso1 Vamp1 Polr2m Pi4k2b Zpbp2 Vps51 Aqp1 Syt2 Usp50 Rilp Golph3l Cav2 Fa2h Xkr6 Degs1l Bin1
Cog7 Als2 Mapk3 Cfap65 Cylc2 Rab10 Cep78 Jagn1 Rab5c Pld3 Stx18 Cog1 Acrbp Vps11 Vti1b Xrcc4 Plec Ank3 Emp2 Erc1 Lpcat3 Pla2g3 Fasl Trappc8 Rtn1
Slc39a13 Ap3b2 Trappc12 Yipf7 Tmed9 Izumo3 Rab33b Reep2 Sptssb Atg9b Get4 Ano7 Abcg1 Osbpl2 Akap9 Cc2d1a Emc4 Atp8b5 Hps4 Eif2ak3 Ano6 Cltc Snap25 Prmt5 Des
Myh10 Ccdc136 Atl1 Sec16b Rnf26 Rtn2 Tbpl1 Nup155 Doc2a Armh3 Rab43 Chmp6 Fnbp1 Grik5 Hps5 Atl3 Trim72 Flot1 Rims2 Pheta1 Mapk15 Ugcg Ap3b1 Mmgt1 Als2cl
Ccdc42 Agfg2 Cnp Rph3al Zpbp Creb1 Gcc2 Tmem43 Rab6b Trpc5 Tmed6 Cav1 Rims1 Arhgef7 Exoc8 Srgn Trdn Plekhf1 Cdc42 Emc2 Fsip1 Otof Emc3 Ubr4 Tram1l1
Cul7 Plekhf2 Bnip1 Ank2 Washc4 Sec16a Fhip1b Bhlha15 Yipf4 Ap3s2 Snx1 Syne1 Dmtn Clptm1l Large1 Cxcr4 Stx1b Sgip1 Degs1 Vmp1 Arl8b Casp14 Pi4k2a Ar Sec23ip
Emc10 Usp8 Pacsin2 Surf4 Pheta2 Erc2 Tbc1d20 Syngr3 Bin2 Atg9a Sod1 Ankle2 Baiap3 Tmem63b Spaca1 Tmem38b Fam174b Wasl Cog2 Caln1 Optn Smpd4 Rab3a Cacna1s Anxa8
Rimbp2 Sptbn1 Coro1c Chmp3 Myo18a Fnbp1l Lmnb1 Mafb Fer1l5 Acbd3 Vapb Micall1 Get1 Sypl2 Snx18 Emc8 Vcpip1 Cep70 Crb1 Whamm Hps3 Map2k1 Nomo1 Stx19 Tmf1
Vps18 Fhdc1 Vdac2 Fat4 Serinc3 Garin1a Stx17 Atl2 Ap1g1 Wdr83os Golga2 Gak Dysf Cdan1 Cog3 Padi4 Tor1aip2 Syt13 Ap1m1 Cplx4 Actl7a Cav3 Sh3tc2 Syt4 Ap1b1
Plscr5 Ap3d1 Golga5 Pex5 Ap3s1 Rfx2 Chmp7 Rnf112 Arl1 Bloc1s6 Syt9 Cavin2 Cog6 Washc1 Vps37b Cplx1 Xkr9 Epb41l3 Nup93 Vamp4 Rab2b Sec22b Stx4a Lmna Tgfb2
Sox30 Cyth2 Zmpste24 Ano4 Asap1 Sptbn5 Lyst Cdc25a Chmp1a Aqp11 Vti1a Ano3 Mtss2 Chn2 Nherf1 Sh3gl2 Myh9 Baiap2l2 Syne2 Unc13d Emc9 Zbed3 Smpd1 Dync2h1 Ehd3
Pals1 Vamp2 P2rx7 Tmeff2 Mtss1 Reep5 Ap5z1 Snx3 Emc6 Syngr4 Get3 Naglu Vps13b Tardbp Ap1s2 Osbp Cog8 Rab2a Pten Reep3 Syt7 Laptm4b Blzf1 Yipf5 Gorasp2
Mia3 Plscr1l1 Clasp2 Tmed3 Dctn1 Lman1 Stx2 Atp8b2 Dnajc13 Cog5 Abcd1 Snap23 Rab8a Pacsin3 Ehd2 Rbsn Syt5 Tom1 Bin3 Lamtor1 Casp1 Akap8l Tlcd2 Cert1 Sh3glb1
Pacsin1 Tram2 Tmed2 Akt1 Zfp385a Micall2 Plscr2 Trip11 Xkr8 Ccdc47 Map2k2 Fer1l4 Gzmb Mta1 Dym Pld4 Atr Chek1 Cit Snap47 Ap1s3 Chmp2b Tmem38a Unc13a Tmem41b
Clasp1 Retreg3 Lrrk2 Vps4b Casq1 Dnm2 Agfg1 Gorasp1 Nbeal2 Tmed5 Garin1b Poc1b Tmprss12 Hikeshi Umod Myof Wee1 Wnk1 Gper1 Col6a1 Gbf1 Rab38 Ap3m1 Sgta Arl6ip1
Fer1l6 Ubl4a Lmnb2 Lemd3 Stxbp1 Snap29 Grxcr1 Bet1 Clu Rab5b Syngr2 Dnm1 Ap1s1 Tmed11 Agrn Htt Ctdnep1 Vrk1 Plscr4 Emc1 Cog4 Rph3a Ncln Abca1 Tmem170
Emd Lemd2 Csrp3 Plekhm2 Rab1b Hook3 Trappc11 Reep4 Sqstm1 Tmem127 Zfyve27 Ywhaz Syt1 Csnk1d Kifc3 Nploc4 Sun1 Nemp1 Tjap1 Ano5 Snx10 Tmem9 Parp11 Plscr1 Sytl4
S100a9 Pfn4 Coro7 Rab27a Cplx3 Snf8 Actl9 Ier3ip1 Slc35d3 Stx7 Arfgef1 Sun2 Rab3gap2 Arhgap21 Snx5 Bloc1s3 Fnta Serpine2 Pln Atp8b1 Reep1 Spast Ilk Usp6nl Gsn
Arfgef2 Mapk1 Tmed4 Chmp5 Atp8b4 Rab5if Vps33b Prf1 Tle6 A4galt Spta1 Garin4 Mycbpap Tmed7 Stk25 Nox1 Tor1aip1 Chmp4b Chmp1b Rtn3 Bag5 Tram1 Sppl2c Cylc1 Myo5a
Ccdc38 Chmp4c Anxa2 Mfsd14a Pdcl2 Camsap3 Slc4a1 Dmkn Prkn Xkr7 Akt2 Stx5a Stam2 Prrt2 Doc2b Chmp1b2 Rab3gap1 Tmem33 Retreg1 Cln3 Baiap2l1 Snx33 Gsdmd Obsl1 AU040320
Lnpk Icmt Fam209 Atp8b3 Zw10 Fbxw8 Hps1 Stam Pde4dip Csnk1a1 Tlcd1 Lysmd3 Stx12 Tmem201 Cdk1 Mmgt2 Stx11 Abca7 Atp10a Dtnbp1 Tmed1 Brox Plk1 Garin3 Syt11
Rtn4 Tango2
